Gene list: MP:0001851 eye inflammation
Species: Mus musculus
Database: Enrichr library MGI Mammalian Phenotype 2017
Set type: genes associated with a phenotype

Genes (18):
Pxdn, Aire, Sptbn4, Nfkbiz, Atf2, Hr, Fign, Selp, Nipbl, Sele, Eda, Sparc, Kcna1, Ostm1, Ube3b, Plg, Cap2, Fasl
